GO term: negative regulation of mitotic actomyosin contractile ring assembly
Species: Aspergillus nidulans FGSC A4
Database: Gene Ontology annotations
Description: Any process that stops, prevents or reduces the frequency, rate or extent of mitotic actomyosin contractile ring assembly.
Identifier: GO:1903500
Synonyms: down regulation of actomyosin contractile ring assembly involved in cytokinesis after mitosis; down regulation of contractile ring assembly involved in mitotic cytokinesis; down regulation of cytokinesis, actomyosin contractile ring assembly involved in mitotic cytokinesis; down regulation of mitotic actomyosin contractile ring assembly; down-regulation of actomyosin contractile ring assembly involved in cytokinesis after mitosis; down-regulation of contractile ring assembly involved in mitotic cytokinesis
Parent terms: is a negative regulation of mitotic cytokinetic process; is a regulation of mitotic actomyosin contractile ring assembly; is a negative regulation of cytokinesis, actomyosin contractile ring assembly
Regulates: negatively regulates mitotic actomyosin contractile ring assembly
Aspect: biological process
Evidence codes: IEA electronic annotation

Genes annotated directly (1):
- kin1 (protein kin1): involved in, IEA
